ribosomal large subunit export from nucleus
Aspergillus nidulans FGSC A4, Gene Ontology annotations

The directed movement of a ribosomal large subunit from the nucleus into the cytoplasm.

Identifier: GO:0000055
Synonyms: ribosomal large subunit export from cell nucleus; ribosomal large subunit export out of nucleus; ribosomal large subunit transport from nucleus to cytoplasm; ribosomal large subunit-nucleus export
Parent terms: is a ribosomal subunit export from nucleus
Aspect: biological process
Evidence codes: IBA biological aspect of ancestor; IEA electronic annotation

Genes annotated directly (6):
- ANIA_00844 (SDA1 family protein): involved in, IBA; IEA
- ANIA_01215 (RNA-binding GTPase): involved in, IEA
- ANIA_01666 (putative GTPase NOG2): involved in, IEA
- ANIA_01711 (ribosome-binding protein NMD3): involved in, IBA; IEA
- ANIA_06143 (protein nup82): involved in, IBA; IEA
- ANIA_06902 (ribosome assembly factor MRT4): involved in, IEA

Genes annotated directly: involved in, IBA (4):
ANIA_01238 ANIA_01401 ANIA_05482 ANIA_06912
